# nucleoplasm (GO:0005654)

Organism: Caenorhabditis elegans
Source: WormEnrichr library GO Cellular Component AutoRIF Predicted zscore
Set type: genes predicted for the term from their co-expression with genes already linked to it

Genes (200):
abi-1, aka-1, alg-5, ani-1, ani-2, apc-1, apc-17, apr-1, athp-1, attf-3, B0511.12, bltp-2, brf-1, C09D4.4, C28A5.1, C30G12.6, C32D5.10, C50B6.3, C50F2.2, cdk-11.1, cip-2A, citk-2, clk-2, cpg-4, crml-1,
D1044.6, depd-5, deps-1, dna-2, dnj-5, dnj-8, dog-1, drp-1, duo-1, duo-3, egg-3, egg-6, ehbp-1, ekl-6, emb-5, exo-1, F02E8.4, F12F6.1, F23D12.2, F25G6.9, F26F2.7, F26G1.1, F30F8.1, F31F6.2, F33H2.2,
F45F2.10, F46B6.5, F54D5.9, F55A12.5, gex-3, gld-3, gldr-2, glp-1, gon-14, gon-4, gsox-1, H04D03.2, hcp-1, hda-6, him-1, him-17, hira-1, hmp-2, hrpk-2, icp-1, ints-11, ints-2, ints-4, ints-7, inx-14,
isw-1, K09E3.7, K12D12.5, klc-1, klp-19, lat-1, let-711, let-99, lex-1, lin-36, lin-5, lotr-1, M04F3.5, maco-1, mans-4, mask-1, meg-1, meg-4, mes-1, mes-4, met-2, mex-5, mex-6, mip-1, mip-2,
morc-1, mrck-1, mre-11, msh-6, mut-7, natc-1, nefr-1, nfx-1, nmy-2, noca-1, nos-1, npp-10, npp-12, npp-14, npp-15, npp-21, npp-3, npp-6, npp-9, ntl-2.2, orc-1, par-3, pash-1, patr-1, pcaf-1,
pgap-1, picc-1, pid-5, pir-2, plk-1, pold-1, pole-1, polq-1, prp-8, ptr-2, puf-5, R06C7.2, R119.1, rad-54.L, rev-3, rig-4, rmh-1, rrf-3, rsa-2, rtel-1, scc-1, scc-3, sec-5, sin-3, smc-4,
smc-5, smc-6, snpc-1.1, snpc-4, snrp-200, spd-2, spn-4, sqv-5, srgp-1, sumv-1, sur-2, szy-4, T10E9.2, T11G6.5, T12C9.7, T14B4.1, T16G12.6, tbcd-1, tbck-1, tcab-1, tim-1, tmem-131, tra-2, trcs-1, trcs-2,
trr-1, ttc-17, uba-1, ubr-5, ufd-3, ulp-2, unc-40, unc-71, usip-1, usp-48, usp28, uvs-1, vab-1, viln-1, vps-33.2, wago-1, wrn-1, Y24F12A.1, Y47G6A.25, Y48G1C.8, ythc-2, zif-1, ZK688.5, ZK973.1, zyg-9
